Marinobacter nauticus ATCC 49840: curated Gene Ontology annotations
Source: UniProt-GOA
Evidence codes: EXP inferred from experiment

cell outer membrane (cellular component, GO:0009279)
- aupA (Alkane uptake protein A): located in, EXP PMID:29871914

plasma membrane (cellular component, GO:0005886)
- aupB (Alkane uptake protein B): located in, EXP PMID:29871914
